# TGF-beta signaling in gastrointestinal stem cells

Organism: Homo sapiens
Source: Enrichr library BioPlanet 2019
Set type: genes taking part in a curated pathway
Resource: https://tripod.nih.gov/bioplanet/

Genes (11):
ACVRL1, SMAD1, SMAD2, SMAD3, SMAD4, SMAD5, SMAD9, SPTBN1, TGFB1, TGFBR1, TGFBR2
